MCM7 (minichromosome maintenance complex component 7)
Homo sapiens, TransmiR v3, ChIP-seq

Level 1: binding at a predicted promoter (171):
hsa-mir-5684, hsa-mir-6724-1, hsa-let-7a-2, hsa-mir-4515, hsa-mir-6506, hsa-mir-1288, hsa-mir-4650-1, hsa-mir-4645, hsa-mir-6504, hsa-mir-1908, hsa-mir-92b, hsa-mir-4649, hsa-mir-6825, hsa-mir-151a, hsa-mir-7155, hsa-mir-23b, hsa-mir-125b-1, hsa-mir-6875, hsa-mir-3180-3, hsa-mir-24-1, hsa-mir-4530, hsa-mir-298, hsa-mir-329-1, hsa-mir-7113, hsa-mir-9903,
hsa-mir-181c, hsa-mir-5787, hsa-mir-4674, hsa-mir-5196, hsa-mir-4687, hsa-mir-3128, hsa-mir-6886, hsa-mir-3934, hsa-mir-5700, hsa-mir-4301, hsa-mir-1197, hsa-mir-8082, hsa-mir-6772, hsa-mir-8057, hsa-mir-4420, hsa-mir-3648-2, hsa-mir-5690, hsa-mir-759, hsa-mir-3193, hsa-mir-190b, hsa-mir-616, hsa-mir-6090, hsa-mir-3927, hsa-mir-1234, hsa-mir-554,
hsa-mir-4669, hsa-mir-4298, hsa-mir-27b, hsa-mir-1302-10, hsa-mir-6511a-2, hsa-mir-4260, hsa-mir-601, hsa-mir-10396a, hsa-mir-181b-2, hsa-mir-6724-3, hsa-mir-4691, hsa-mir-12122, hsa-mir-7150, hsa-mir-6770-2, hsa-mir-12136, hsa-mir-1910, hsa-mir-211, hsa-mir-6862-2, hsa-mir-380, hsa-mir-4722, hsa-mir-10401, hsa-mir-3166, hsa-mir-6081, hsa-mir-4425, hsa-mir-670,
hsa-mir-6830, hsa-mir-299, hsa-mir-1293, hsa-mir-494, hsa-mir-4746, hsa-mir-543, hsa-mir-3657, hsa-mir-3180-2, hsa-mir-296, hsa-mir-6076, hsa-mir-548aq, hsa-mir-7976, hsa-mir-548s, hsa-mir-548v, hsa-mir-489, hsa-mir-6859-2, hsa-mir-222, hsa-mir-329-2, hsa-mir-107, hsa-mir-6888, hsa-mir-100, hsa-mir-9986, hsa-mir-1184-1, hsa-mir-4505, hsa-mir-1305,
hsa-mir-378h, hsa-mir-6762, hsa-mir-7854, hsa-mir-3196, hsa-mir-3159, hsa-mir-203b, hsa-mir-6513, hsa-mir-4276, hsa-mir-3660, hsa-mir-181d, hsa-mir-603, hsa-mir-6730, hsa-mir-129-2, hsa-mir-6842, hsa-mir-10526, hsa-mir-6846, hsa-mir-6775, hsa-mir-7850, hsa-mir-548u, hsa-mir-3619, hsa-mir-5004, hsa-mir-567, hsa-mir-3648-1, hsa-mir-4520-2, hsa-mir-1243,
hsa-mir-1255a, hsa-mir-3614, hsa-mir-4663, hsa-mir-30a, hsa-mir-6863, hsa-mir-4767, hsa-mir-4660, hsa-mir-4522, hsa-mir-6134, hsa-mir-3122, hsa-mir-323a, hsa-mir-4511, hsa-mir-3919, hsa-mir-6510, hsa-mir-661, hsa-mir-653, hsa-mir-10395, hsa-mir-4521, hsa-mir-4285, hsa-mir-411, hsa-mir-495, hsa-mir-4710, hsa-mir-3605, hsa-mir-7706, hsa-mir-4761,
hsa-mir-3124, hsa-mir-221, hsa-mir-1193, hsa-mir-8066, hsa-mir-1302-5, hsa-mir-149, hsa-mir-328, hsa-mir-10392, hsa-mir-9898, hsa-mir-4322, hsa-mir-6883, hsa-mir-1303, hsa-mir-4672, hsa-mir-3646, hsa-mir-3922, hsa-mir-5689, hsa-mir-7844, hsa-mir-758, hsa-mir-379, hsa-mir-7847, hsa-mir-181a-2

Level 2: binding at a promoter supported by high-throughput data (95):
- hsa-let-7a-3
- hsa-let-7b
- hsa-mir-106b
- hsa-mir-1236
- hsa-mir-1237
- hsa-mir-1248
- hsa-mir-1278
- hsa-mir-128-1
- hsa-mir-1343
- hsa-mir-135b
- hsa-mir-203a
- hsa-mir-21
- hsa-mir-2117
- hsa-mir-2278
- hsa-mir-25
- hsa-mir-29b-2
- hsa-mir-29c
- hsa-mir-3064
- hsa-mir-30b
- hsa-mir-30d
- hsa-mir-3115
- hsa-mir-3121
- hsa-mir-3140
- hsa-mir-3146
- hsa-mir-3150a
- hsa-mir-3177
- hsa-mir-3192
- hsa-mir-3202-1
- hsa-mir-3656
- hsa-mir-378j
- hsa-mir-4293
- hsa-mir-4435-1
- hsa-mir-4435-2
- hsa-mir-4453
- hsa-mir-4479
- hsa-mir-4496
- hsa-mir-4504
- hsa-mir-4506
- hsa-mir-4640
- hsa-mir-4651
- hsa-mir-4657
- hsa-mir-4666a
- hsa-mir-4673
- hsa-mir-4721
- hsa-mir-4728
- hsa-mir-4753
- hsa-mir-4763
- hsa-mir-5009
- hsa-mir-5047
- hsa-mir-5094
- hsa-mir-544b
- hsa-mir-548a-3
- hsa-mir-548d-1
- hsa-mir-550a-1
- hsa-mir-5692b
- hsa-mir-5702
- hsa-mir-584
- hsa-mir-6125
- hsa-mir-614
- hsa-mir-628
- hsa-mir-632
- hsa-mir-639
- hsa-mir-640
- hsa-mir-6508
- hsa-mir-6747
- hsa-mir-6749
- hsa-mir-6750
- hsa-mir-6766
- hsa-mir-6769b
- hsa-mir-6770-3
- hsa-mir-6776
- hsa-mir-6783
- hsa-mir-6814
- hsa-mir-6816
- hsa-mir-6827
- hsa-mir-6831
- hsa-mir-6840
- hsa-mir-6845
- hsa-mir-6847
- hsa-mir-6848
- hsa-mir-6849
- hsa-mir-6857
- hsa-mir-6859-3
- hsa-mir-6878
- hsa-mir-6892
- hsa-mir-6894
- hsa-mir-6895
- hsa-mir-7109
- hsa-mir-765
- hsa-mir-7974
- hsa-mir-922
- hsa-mir-93
- hsa-mir-936
- hsa-mir-937
- hsa-mir-939
